Organism: Homo sapiens
Source: Probes & Drugs

Targets (4):
- KMT2A (lysine methyltransferase 2A): biochemical pActivity 4.85
- RAD51 (RAD51 recombinase): biochemical pActivity 5.57
- DNAB: biochemical pActivity 5.48
- MEN1 (menin 1): biochemical pActivity 4.85

Compound: PD226207
